negative regulation of endoplasmic reticulum stress-induced eIF2 alpha phosphorylation (GO:1903912)
Homo sapiens, miEAA, GO Annotations indirect mature

microRNAs (223):
hsa-let-7a-5p, hsa-let-7b-5p, hsa-let-7c-5p, hsa-let-7d-5p, hsa-let-7e-5p, hsa-let-7f-5p, hsa-let-7g-5p, hsa-let-7i-5p, hsa-miR-101-3p, hsa-miR-106a-5p, hsa-miR-106b-5p, hsa-miR-10a-5p, hsa-miR-10b-5p, hsa-miR-1207-5p, hsa-miR-122b-5p, hsa-miR-1266-5p, hsa-miR-1267, hsa-miR-127-5p, hsa-miR-1271-3p, hsa-miR-1276, hsa-miR-1277-5p, hsa-miR-128-3p, hsa-miR-1297, hsa-miR-130a-3p, hsa-miR-130b-3p,
hsa-miR-141-3p, hsa-miR-142-3p, hsa-miR-1468-3p, hsa-miR-17-5p, hsa-miR-181a-2-3p, hsa-miR-1827, hsa-miR-186-5p, hsa-miR-190a-3p, hsa-miR-192-5p, hsa-miR-194-3p, hsa-miR-196a-5p, hsa-miR-196b-5p, hsa-miR-19a-3p, hsa-miR-19b-3p, hsa-miR-200a-3p, hsa-miR-200c-3p, hsa-miR-202-3p, hsa-miR-2052, hsa-miR-20a-5p, hsa-miR-20b-3p, hsa-miR-20b-5p, hsa-miR-221-3p, hsa-miR-24-3p, hsa-miR-26a-5p, hsa-miR-26b-3p,
hsa-miR-26b-5p, hsa-miR-29b-1-5p, hsa-miR-301a-3p, hsa-miR-301b-3p, hsa-miR-3065-5p, hsa-miR-30a-5p, hsa-miR-30b-5p, hsa-miR-30c-5p, hsa-miR-30d-5p, hsa-miR-30e-5p, hsa-miR-3122, hsa-miR-3137, hsa-miR-3145-3p, hsa-miR-3146, hsa-miR-3153, hsa-miR-3185, hsa-miR-3191-5p, hsa-miR-32-3p, hsa-miR-329-5p, hsa-miR-335-5p, hsa-miR-337-5p, hsa-miR-3609, hsa-miR-3660, hsa-miR-3662, hsa-miR-3664-3p,
hsa-miR-3665, hsa-miR-3666, hsa-miR-367-5p, hsa-miR-376a-2-5p, hsa-miR-376a-5p, hsa-miR-378a-5p, hsa-miR-3913-5p, hsa-miR-3927-3p, hsa-miR-3928-5p, hsa-miR-3929, hsa-miR-410-3p, hsa-miR-425-5p, hsa-miR-4280, hsa-miR-4284, hsa-miR-4295, hsa-miR-4435, hsa-miR-4436a, hsa-miR-4458, hsa-miR-4465, hsa-miR-4478, hsa-miR-4500, hsa-miR-450a-1-3p, hsa-miR-450b-3p, hsa-miR-4518, hsa-miR-452-3p,
hsa-miR-4526, hsa-miR-454-3p, hsa-miR-4645-3p, hsa-miR-4649-3p, hsa-miR-4652-3p, hsa-miR-4654, hsa-miR-4663, hsa-miR-4668-3p, hsa-miR-4679, hsa-miR-4698, hsa-miR-4700-3p, hsa-miR-4713-3p, hsa-miR-4722-5p, hsa-miR-4733-5p, hsa-miR-4736, hsa-miR-4742-3p, hsa-miR-4743-3p, hsa-miR-4755-3p, hsa-miR-4763-3p, hsa-miR-4764-3p, hsa-miR-4768-3p, hsa-miR-4769-5p, hsa-miR-4786-3p, hsa-miR-485-5p, hsa-miR-488-3p,
hsa-miR-495-3p, hsa-miR-496, hsa-miR-498-5p, hsa-miR-5000-3p, hsa-miR-5011-5p, hsa-miR-505-3p, hsa-miR-505-5p, hsa-miR-508-3p, hsa-miR-510-3p, hsa-miR-512-3p, hsa-miR-513c-5p, hsa-miR-514b-5p, hsa-miR-519a-3p, hsa-miR-519b-3p, hsa-miR-519c-3p, hsa-miR-519d-3p, hsa-miR-526b-3p, hsa-miR-542-3p, hsa-miR-543, hsa-miR-544a, hsa-miR-548a-3p, hsa-miR-548ah-5p, hsa-miR-548aj-5p, hsa-miR-548ar-3p, hsa-miR-548av-3p,
hsa-miR-548av-5p, hsa-miR-548aw, hsa-miR-548az-3p, hsa-miR-548az-5p, hsa-miR-548e-3p, hsa-miR-548f-3p, hsa-miR-548f-5p, hsa-miR-548g-3p, hsa-miR-548g-5p, hsa-miR-548k, hsa-miR-548n, hsa-miR-548t-5p, hsa-miR-548v, hsa-miR-548x-5p, hsa-miR-549a-3p, hsa-miR-550a-3-5p, hsa-miR-550a-5p, hsa-miR-5582-3p, hsa-miR-5683, hsa-miR-5688, hsa-miR-5690, hsa-miR-5692b, hsa-miR-5692c, hsa-miR-5693, hsa-miR-574-5p,
hsa-miR-582-5p, hsa-miR-590-3p, hsa-miR-6074, hsa-miR-6079, hsa-miR-615-3p, hsa-miR-621, hsa-miR-638, hsa-miR-643, hsa-miR-648, hsa-miR-6513-5p, hsa-miR-6514-3p, hsa-miR-652-5p, hsa-miR-664a-3p, hsa-miR-665, hsa-miR-6732-3p, hsa-miR-6733-5p, hsa-miR-6739-5p, hsa-miR-6746-5p, hsa-miR-675-3p, hsa-miR-6757-3p, hsa-miR-6771-5p, hsa-miR-6800-3p, hsa-miR-6806-3p, hsa-miR-6807-5p, hsa-miR-6808-5p,
hsa-miR-6811-3p, hsa-miR-6827-5p, hsa-miR-6831-5p, hsa-miR-6867-5p, hsa-miR-6884-5p, hsa-miR-6893-5p, hsa-miR-7150, hsa-miR-7159-5p, hsa-miR-7160-5p, hsa-miR-764, hsa-miR-769-3p, hsa-miR-7977, hsa-miR-802, hsa-miR-8054, hsa-miR-8060, hsa-miR-8077, hsa-miR-877-3p, hsa-miR-887-5p, hsa-miR-93-5p, hsa-miR-940, hsa-miR-942-5p, hsa-miR-944, hsa-miR-98-5p
